Organism: Homo sapiens
Source: Enrichr library Rummagene transcription factors
Set type: gene sets mined from supplementary tables of open-access papers
Resource: https://rummagene.com/

Genes (74):
ANG, ANKEF1, ANO5, ATP11A, C3AR1, CAD, CAMSAP1, CASP4, CASP5, CAVIN2, CCDC92, CD86, CETN3, CFAP43, CHML, CREB3L2, DDIT4, DECR2, EHBP1L1, EXO5, FANCL, FLRT3, FMNL3, GPRIN3, HLTF,
HMMR, HP, HPR, IFT80, IGFBP1, ITPRIPL2, KCTD21, KLHL3, LETMD1, LGR4, LRFN4, LYSMD4, MIPOL1, MPHOSPH9, MS4A10, NDUFS2, NIBAN1, NIN, NPM3, PABPC4L, PARD6A, PCDHB7, PCMTD2, PGM2L1, PIK3R1,
PLD1, PPARGC1B, PRDM13, PRIMPOL, PSD, RAB27B, RDH10, RFX2, RSPO3, SDHAF3, SDS, SFRP1, SKIC3, SLC10A4, SLC17A3, SLC35B3, SMAD6, SMARCA2, STN1, THBD, TM4SF20, TMEM213, TMEM62, TRIM65

Set: PMC3712200-584604.f1.pdf-38-BBX BBX
Study: PMC3712200
